negative regulation of dendritic spine maintenance
Rattus norvegicus, Gene Ontology annotations

Any process that stops, prevents or reduces the frequency, rate or extent of dendritic spine maintenance.

Identifier: GO:1902951
Synonyms: down regulation of dendritic spine maintenance; down-regulation of dendritic spine maintenance; downregulation of dendritic spine maintenance
Parent terms: is a negative regulation of cell projection organization; is a regulation of dendritic spine maintenance
Regulates: negatively regulates dendritic spine maintenance
Aspect: biological process
Evidence codes: IDA direct assay; IEA electronic annotation; IMP mutant phenotype; ISO sequence orthology; NAS non-traceable author statement

Genes annotated directly (7):
- Grin3a (glutamate ionotropic receptor NMDA type subunit 3A): involved in, IMP PMID:25009255
- App (amyloid beta precursor protein): involved in, ISO
- Prnp (prion protein): involved in, IEA; ISO
- Grin2b (glutamate ionotropic receptor NMDA type subunit 2B): involved in, ISO
- Fyn (FYN proto-oncogene, Src family tyrosine kinase): involved in, IEA; ISO
- Cfl1 (cofilin 1): involved in, NAS (occurs in hippocampal pyramidal neuron) PMID:17360908; IMP PMID:23974706
- Apoe (apolipoprotein E): acts upstream of or within, ISO

Complexes and other annotated entities (5):
- Amyloid-beta protein 40 complex: involved in, IDA PMID:18568035
- Amyloid-beta protein 40 oligomeric complex: involved in, NAS PMID:22820466
- Amyloid-beta protein 40/42 complex: involved in, IDA PMID:18568035
- Amyloid-beta protein 40/42 oligomeric complex: involved in, NAS PMID:22820466
- Amyloid-beta protein 42 oligomeric complex: involved in, NAS PMID:22820466
